abnormal forebrain development
Rattus norvegicus, Rat Genome Database, Mammalian Phenotype annotations

anomaly in the formation or patterning of the anterior of the three primary divisions of the developing chordate brain or the corresponding part of the adult brain (in vertebrates, includes especially the cerebral hemispheres, the thalamus, and the hypothalamus and especially in higher vertebrates is the main control center for sensory and associative information processing, visceral functions, and voluntary motor functions)

Identifier: MP:0003232
Synonyms: abnormal prosencephalon development
Parent terms: is a abnormal forebrain morphology; is a abnormal brain development

Genes whose perturbation gives this phenotype (1):
- Eml1 (EMAP like 1): PMID:9236234
